# mannose-1-phosphate guanylyltransferase (GTP) activity

Organism: Xenopus tropicalis
Source: Gene Ontology annotations
Aspect: molecular function
Evidence codes: IBA biological aspect of ancestor; IEA electronic annotation

Catalysis of the reaction: alpha-D-mannose 1-phosphate + GTP = diphosphate + GDP-alpha-D-mannose.

Genes annotated directly (1):
- gmppb (GDP-mannose pyrophosphorylase B): enables, IEA; IBA

Identifier: GO:0004475
Synonyms: GTP:mannose-1-phosphate guanylyltransferase activity
Parent terms: is a guanylyltransferase activity
